ZXDA
Homo sapiens, miEAA, miRTarBase mature

microRNAs (63):
hsa-miR-1199-5p, hsa-miR-122b-5p, hsa-miR-124-3p, hsa-miR-126-5p, hsa-miR-1277-5p, hsa-miR-1305, hsa-miR-1468-3p, hsa-miR-154-5p, hsa-miR-190a-3p, hsa-miR-2052, hsa-miR-24-3p, hsa-miR-302f, hsa-miR-3164, hsa-miR-3190-3p, hsa-miR-32-5p, hsa-miR-3200-5p, hsa-miR-323a-3p, hsa-miR-329-3p, hsa-miR-340-5p, hsa-miR-3606-3p, hsa-miR-362-3p, hsa-miR-365a-3p, hsa-miR-365b-3p, hsa-miR-3681-5p, hsa-miR-3692-3p,
hsa-miR-3941, hsa-miR-410-3p, hsa-miR-421, hsa-miR-4282, hsa-miR-4303, hsa-miR-4330, hsa-miR-4460, hsa-miR-4698, hsa-miR-4727-3p, hsa-miR-4795-3p, hsa-miR-498-5p, hsa-miR-5011-5p, hsa-miR-506-3p, hsa-miR-513a-3p, hsa-miR-513c-3p, hsa-miR-518a-5p, hsa-miR-527, hsa-miR-548aj-5p, hsa-miR-548aw, hsa-miR-548e-5p, hsa-miR-548f-5p, hsa-miR-548g-5p, hsa-miR-548x-5p, hsa-miR-5692a, hsa-miR-603,
hsa-miR-6077, hsa-miR-6083, hsa-miR-610, hsa-miR-651-3p, hsa-miR-656-3p, hsa-miR-6751-3p, hsa-miR-6820-3p, hsa-miR-6835-3p, hsa-miR-6849-5p, hsa-miR-6882-5p, hsa-miR-7-5p, hsa-miR-8055, hsa-miR-8485
